Organism: Homo sapiens
Source: GenCC gene-disease validity submissions

Genes (1):
- KARS1 (lysyl-tRNA synthetase 1): supportive (autosomal recessive, Orphanet) PMID:28887846

Disease: central nervous system calcification-deafness-tubular acidosis-anemia syndrome
Identifier: MONDO:0017924
